Gene list: CD8 T EFFECTORUP MEMORYIM NAIVEDN
Species: Homo sapiens
Database: SignatureDB (Staudt laboratory)

Genes (29):
ACTN4, ACTR1A, ADRB2, ALB, APOBEC3B, BCR, CCL4, CEBPA, DERL1, EFHD2, CMTR1, GZMH, H2AX, HLA-DPA1, IFI16, IL7R, KLRD1, LZTS1, MTM1, NFKBIA, OLFM1, PLAAT3, RHOC, SH3BP5, SLC2A8, TCIRG1, TGFBR3, USP28, VCL
